Gene set: mmu-miR-466j
Species: Mus musculus
Database: Enrichr library miRTarBase 2017
Set type: experimentally supported targets of a microRNA
Resource: http://mirtarbase.mbc.nctu.edu.tw/

Genes (83):
Ceacam1, Kcnj16, Chrna1, Magee2, Bnc2, Tet2, B4galt6, Zfp92, Cacna2d2, Arhgef9, Zfp488, Pakap, Vcf1, Pten, Foxk1, Gpr68, Rasal2, Mdm2, Trim65, Neurod2, Etv3, Oxtr, Ptpre, ZNF449, Nab1,
Igf2, Dzip3, Acot2, Sim1, St18, Bend4, Ltf, Dmd, Ubtf, Snx12, Lcp2, Slc6a17, Elovl6, ZNF778, ZNF613, Tns4, Tacr2, Fndc3a, Ca10, Csf2ra, Nsun3, Itga9, ZNF248, Smo, Rnf11,
Trp53i11, Btrc, Chrnd, Ubxn8, Ap1ar, Wrn, Gfra2, Epas1, Pgm5, Agtrap, Trim71, Map3k7, Fermt1, Cd28, Oxsm, Bltp3b, Ncam1, Cd200r1, Tnfrsf13c, Akap7, Rxrb, C12ORF65, Havcr2, Slc1a2, Stxbp5l,
Mbnl3, Fndc7, Clec7a, Npr3, Rhobtb1, Slc6a8, Slc25a12, Rab11fip1
